GO term: response to iron ion starvation
Species: Escherichia coli K-12
Database: Gene Ontology annotations
Description: Any process that results in a change in state or activity of a cell or an organism (in terms of movement, secretion, enzyme production, gene expression, etc.) as a result of a starvation stimulus, deprivation of iron ion.
Identifier: GO:1990641
Parent terms: is a response to metal ion starvation
Aspect: biological process
Evidence codes: IMP mutant phenotype

Genes annotated directly (1):
- fecA (ferric citrate outer membrane transporter): acts upstream of or within, IMP PMID:7007312
